Gene set: negative regulation of myeloid cell differentiation
Species: Homo sapiens
Database: Harmonizome dataset GO Biological Process Annotations 2025
Description: Any process that stops, prevents, or reduces the frequency, rate or extent of myeloid cell differentiation. (Gene Ontology, GO_0045638)
Link: http://amigo.geneontology.org/amigo/term/GO:0045638
Set type: biological process
Association: gene-biological process associations from curated gene annotations
Measurement: association by literature curation

Genes (23):
CDC73, CDK6, CIB1, CTR9, H4C15, HOXA5, HOXA9, HOXB8, HSPA9, LDB2, LEO1, MAFB, MEIS1, MEIS2, MYB, PAF1, PF4, PRMT1, PTK2B, SKIC8, ZBTB16, ZFP36, ZFP36L1
